microRNA set: TNF
Species: Homo sapiens
Database: miEAA, TransmiR Transcription factors precursor

microRNAs (9):
hsa-mir-181a-1, hsa-mir-146b, hsa-let-7f-1, hsa-let-7a-1, hsa-mir-17, hsa-let-7d, hsa-mir-31, hsa-mir-181b-1, hsa-mir-203a
